transforming growth factor beta receptor activity (GO:0005024)
Rattus norvegicus, miEAA, GO Annotations indirect mature

microRNAs (3):
- rno-miR-494-3p
- rno-miR-208a-3p
- rno-miR-99a-5p
